Organism: Mus musculus (genes given as human orthologs)
Source: Harmonizome dataset MPO Gene-Phenotype Associations
Set type: phenotype
Association: gene-phenotype associations from phenotyping studies of knockout mice
Measurement: association by various assays depending on phenotype

Genes (27):
ABCA12, ABCA3, ABCG1, ADGRF5, CEBPA, CITED2, CTSH, CYP1A2, EPAS1, FOXF1, FSTL1, HOPX, HOXA5, HSD11B1, HSPA5, LYZ, NDST1, NKX2-1, NOS3, NR3C1, PROP1, PTGES3, PTHLH, RAB38, SFTPB,
SFTPD, TMEM38B

Gene set: abnormal surfactant secretion
anomaly in the production or release from pneumocytes of surfactant, a phospholipid present in the lungs that controls surface tension in the alveoli (Mammalian Phenotype Ontology, MP_0004780)
Link: http://www.informatics.jax.org/searches/Phat.cgi?id=MP:0004780
